Compound: PD061408
Species: Homo sapiens
Database: Probes & Drugs

Targets (4):
- ABL1 (ABL proto-oncogene 1, non-receptor tyrosine kinase): biochemical pActivity 6.54
- CDPK1: biochemical pActivity 8.04
- PRKG1 (protein kinase cGMP-dependent 1): biochemical pActivity 8.04
- SRC (SRC proto-oncogene, non-receptor tyrosine kinase): biochemical pActivity 5.91
